GO term: protein binding (part 17 of 22)
Species: Mus musculus
Database: Gene Ontology annotations
Description: Binding to a protein.
Identifier: GO:0005515
Synonyms: protein amino acid binding
Parent terms: is a binding
Child terms with annotated genes: SNARE binding (113); opsonin binding (22); complement binding (26); farnesylated protein binding (1); G-protein alpha-subunit binding (43); fibronectin binding (40); p53 binding (76); opsin binding (5); dystroglycan binding (14); signaling receptor binding (1476); calmodulin binding (125); lamin binding (18); profilin binding (12); beta-catenin binding (115); cytoskeletal protein binding (1001); transcription factor binding (654); Wnt-protein binding (30); growth factor binding (144); enzyme binding (2388); protein domain specific binding (804); cytokine binding (146); clathrin binding (51); cyclin binding (35); hemoglobin binding (10); GTP-dependent protein binding (27); beta-2-microglobulin binding (26); kininogen binding (4); heat shock protein binding (155); translation initiation factor binding (38); G-protein beta-subunit binding (26); G-protein gamma-subunit binding (3); haptoglobin binding (4); ubiquitin-like protein binding (115); copper-dependent protein binding (3); GTPase activating protein binding (21); apolipoprotein binding (18); very-low-density lipoprotein particle binding (5); inhibin binding (5); nodal binding (5); co-receptor binding (12); histone binding (163); identical protein binding (2563); X11-like protein binding (1); ATP-dependent protein binding (12); laminin binding (32); proteoglycan binding (53); angiostatin binding (4); phosphatidylinositol 3-kinase binding (43); insulin binding (5); insulin receptor substrate binding (15); transmembrane transporter binding (179); S100 protein binding (14); bone sialoprotein binding (1); alpha-catenin binding (12); gamma-catenin binding (14); dynein light chain binding (12); dynein heavy chain binding (15); dynein intermediate chain binding (40); TRAIL binding (3); SMAD binding (87)
Aspect: molecular function
Further genes annotated only to more specific terms: 3836
Evidence codes: IDA direct assay; IGI genetic interaction; IMP mutant phenotype; IPI physical interaction; ISS sequence or structural similarity

Genes annotated directly, continued:
- Riox1: enables, IPI with Sp7 PMID:19927124
- Ripk1: enables, IPI with Tnfrsf1a PMID:16680093; IPI with Tnfrsf1a (has input Tnfrsf1a) PMID:17702576; IPI with Optn (has input Optn) PMID:17702576; IPI with UniProtKB:Q9Y6K9 PMID:17702576; 28 more
- Ripk3: enables, IPI with Glul (has input Glul) PMID:19498109; IPI with Glud1 (has input Glud1) PMID:19498109; IPI with Pygl (has input Pygl) PMID:19498109; IPI with Ripk1 PMID:19524513; 17 more
- Ripk4: enables, IPI with UniProtKB:Q6Q0C0 PMID:21903422
- Ripor2 (RHO family interacting cell polarization regulator 2): enables, IPI with Dysf PMID:24687993; IPI with Rhoc PMID:27269051; IPI with Rhoa PMID:27269051
- Ripply3: enables, IPI with Tbx1 PMID:21177346
- Rit1: enables, IPI with Rgl3 (has input Rgl3) PMID:10869344
- Rit2: enables, IPI with UniProtKB:Q13129 PMID:10545207; IPI with Rgl3 PMID:10869344; IPI with Pou4f1 PMID:12934100
- Rlim: enables, IPI with Ldb2 (has input Ldb2) PMID:10431247; IPI with Lmo2 (has input Lmo2) PMID:10431247; IPI with Lhx3 (has input Lhx3) PMID:10431247; IPI with Limk1 (has input Limk1) PMID:10431247; 10 more
- Rn7sk: enables, IPI with Celf3 (has input Celf3) PMID:25145264
- Rnd2: enables, IPI with Syp (has input Syp) PMID:18706977
- Rnd3: enables, IPI with Rock1 PMID:18946488; IPI with UniProtKB:P27348 PMID:23622247; IPI with UniProtKB:P31946 PMID:23622247; IPI with UniProtKB:P61981 PMID:23622247; 4 more
- Rnf11: enables, IPI with Nedd4 PMID:11042109
- Rnf111: enables, IPI with UniProtKB:O15105 PMID:16601693; IPI with UniProtKB:O15169 PMID:16601693; IPI with Axin1 PMID:16601693; IPI with Axin1 (part of positive regulation of transforming growth factor beta receptor signaling pathway) PMID:16601693; 2 more
- Rnf112: enables, IPI with UniProtKB:Q05516 PMID:24359566; IPI with Sigmar1 PMID:26792191; IPI with Sp1 PMID:27918959
- Rnf115: enables, IPI with Rab7 PMID:12972561; IPI with UniProtKB:P00533 PMID:23418353
- Rnf126: enables, IPI with UniProtKB:O14828 PMID:23418353; IPI with Flt3 PMID:23418353; IPI with UniProtKB:Q8IVM0 PMID:23418353
- Rnf135: enables, IPI with PR:Q9D828 (has input PR:Q9D828) PMID:11591653
- Rnf146: enables, IPI with UniProtKB:P51668 PMID:25327252
- Rnf149: enables, IPI with Braf (has input Braf) PMID:22628551
- Rnf152: enables, IPI with UniProtKB:O15027 PMID:29300766; IPI with Rnf183 PMID:29300766
- Rnf157: enables, IPI with Apbb1 (occurs in cortex) PMID:25342469
- Rnf170: enables, IPI with Tlr3 (occurs in macrophage) PMID:31076723; IPI with Tlr3 PMID:31076723
- Rnf180: enables, IPI with PR:Q62520 (has input PR:Q62520) PMID:18363970; IPI with Maoa (has input Maoa) PMID:23926250
- Rnf183: enables, IPI with UniProtKB:O15027 PMID:29300766; IPI with Rnf152 PMID:29300766; IPI with UniProtKB:P05023 PMID:31732153; IPI with UniProtKB:P05026 PMID:31732153
- Rnf19a: enables, IPI with Sufu PMID:14611647
- Rnf2: enables, IPI with Rybp (occurs in nucleus) PMID:10369680; IPI with Pcgf2 (occurs in nucleus; occurs in nuclear speck) PMID:12183370; IPI with Bmi1 (occurs in nucleus) PMID:12183370; IPI with Phc1 (occurs in nucleus) PMID:12183370; 39 more
- Rnf20: enables, IPI with Rnf40 (has input Rnf40) PMID:22252316
- Rnf220: enables, IPI with Sin3b (occurs in cytoplasm) PMID:20170641; IPI with Zc4h2 (has input Zc4h2) PMID:32094113
- Rnf25: enables, IPI with UniProtKB:Q969F2 PMID:18757723
- Rnf31: enables, IPI with Musk (has input Musk) PMID:14678832; IPI with Sharpin PMID:21455180; IPI with Rbck1 PMID:21455180; IPI with Sharpin PMID:21455181; 5 more
- Rnf4 (ring finger protein 4): enables, IPI with Gsc2 (has input Gsc2) PMID:10822263; IPI with UniProtKB:Q925H1 PMID:12885770
- Rnf40: enables, IPI with Rnf20 (has input Rnf20) PMID:22252316
- Rnf41 (ring finger protein 41): enables, IPI with Usp8 PMID:15314180; IPI with Rtn4 (has input Rtn4) PMID:18986647; IPI with Clec16a PMID:24949970
- Rnf43: enables, IPI with Lmbr1l PMID:31073040
- Rnf5: enables, IPI with Atg4b (has input Atg4b) PMID:23093945
- Rnf6: enables, IPI with Limk1 (has input Limk1) PMID:16204183
- Rnf7: enables, IPI with Socs3 (has input Socs3) PMID:15601820
- Rnf8: enables, IPI with UniProtKB:Q96AP0 PMID:22101936; IPI with Piwil1 PMID:28552346
- Rngtt: enables, IPI with UniProtKB:P16333-1 PMID:25137142
- Robo1 (roundabout guidance receptor 1): enables, IPI with Usp33 (occurs in cerebral cortex; has input Usp33) PMID:19684588; IPI with Usp33 PMID:19706539
- Robo3: enables, IPI with UniProtKB:O94813 PMID:15084255
- Robo4: enables, IPI with UniProtKB:O94813 PMID:12941633; IPI with UniProtKB:O43294 PMID:19855388
- Rock1: enables, IPI with Itgb1bp1 PMID:16741948; IPI with Itgb1bp1 PMID:17654484; IPI with Rnd3 PMID:18946488
- Rock2: enables, IPI with Raf1 (has input Raf1) PMID:16365167; IPI with Npm1 (has input Npm1) PMID:17015463; IPI with Pjvk (has input Pjvk) PMID:28089576
- Rogdi: enables, IPI with Dmxl1 PMID:40049412; IPI with Wdr7 PMID:40049412
- Rom1: enables, IPI with Prph2 (has input Prph2) PMID:20055437; IPI with Prph2 (has input Prph2) PMID:26420485
- Ropn1 (ropporin, rhophilin associated protein 1): enables, IPI with Cabyr (has input Cabyr) PMID:20731842; IPI with UniProtKB:A1EGX6 PMID:27398160; IPI with PR:Q8CEL2 (has input Cfap61) PMID:34792097
- Ropn1l: enables, IPI with UniProtKB:A1EGX6 PMID:27398160; IPI with PR:Q8CEL2 (has input Cfap61) PMID:34792097
- Ror2: enables, IPI with Wnt5a (has input Wnt5a) PMID:12839624; IPI with Fzd2 (has input Fzd2) PMID:12839624; IPI with Cthrc1 (has input Cthrc1) PMID:18606138; IPI with Dazap2 PMID:18762249; 1 more
- Rora: enables, IPI with Atxn1 (occurs in nucleus) PMID:17110330; IPI with Cebpb PMID:19324970; IPI with Maged1 PMID:20300063; IPI with Nrip1 PMID:21628546; 1 more
- Rorb (RAR-related orphan receptor beta): enables, IPI with Nrip2 (has input Nrip2) PMID:10860982; IPI with Crx PMID:16574740
- Rorc: enables, IPI with Foxp3 PMID:18368049; IPI with Prox1 PMID:23723244; IPI with Nr0b2 PMID:25212631; IPI with UniProtKB:Q16665 PMID:21871655; 3 more
- Rp9: enables, IPI with Ino80b PMID:15652350; IPI with Cirsr PMID:15652350; IPI with Cirsr (occurs in nucleus) PMID:15652350
- Rpa2: enables, IPI with Tipin (has input Tipin) PMID:17141802; IPI with Meiob PMID:24240703
- Rpe65: enables, IPI with Myo7a PMID:21493626
- Rpgr: enables, IPI with Rpgrip1 (has input Rpgrip1) PMID:11104772; IPI with Cep290 PMID:16632484; IPI with UniProtKB:Q68CZ1 PMID:19430481; IPI with Nphp4 (has input Nphp4) PMID:20664800; 5 more
- Rpgrip1: enables, IPI with Rpgrip1 (has input Rpgrip1) PMID:11104772; IPI with Rpgr (has input Rpgr) PMID:11104772; IPI with Spata7 (occurs in retina) PMID:29899041
- Rpgrip1l: enables, IPI with Nphp4 PMID:21565611; IPI with Iqcb1 PMID:21565611
- Rph3a: enables, IPI with Rab8a PMID:11773082; IPI with Rab3a PMID:11773082; IPI with Rab27a PMID:11773082; IPI with PR:Q8K386 (has input PR:Q8K386) PMID:12578829; 3 more
- Rph3al: enables, IPI with Rab3d PMID:11598194; IPI with Rab3a PMID:11598194; IPI with Rab3b PMID:11598194; IPI with Rab3c (has input Rab3c) PMID:12578829; 10 more
- Rpl11: enables, IPI with UniProtKB:P29590 PMID:15195100; IPI with UniProtKB:Q00987 PMID:15195100; IPI with Mdm2 PMID:17936560; IPI with Mdm2 PMID:20832751; 4 more
- Rpl17 (ribosomal protein L17): enables, IPI with UniProtKB:O41974 PMID:26581985
- Rpl21 (ribosomal protein L21): enables, IPI with UniProtKB:O41974 PMID:26581985
- Rpl23: enables, IPI with Mdm2 PMID:20832751
- Rpl23a: enables, IPI with Rictor PMID:21045808; IPI with Mapkap1 PMID:21045808
- Rpl26: enables, IPI with Rictor PMID:21045808; IPI with Mapkap1 PMID:21045808
- Rpl31 (ribosomal protein L31): enables, IPI with UniProtKB:O41974 PMID:26581985
- Rpl35: enables, IPI with Ypel4 (has input Ypel4) PMID:34354145
- Rpl39: enables, IPI with UniProtKB:P25637 PMID:22404850
- Rpl4: enables, IPI with Rbm3 (has input Rbm3) PMID:15684048
- Rpl5: enables, IPI with Npm1 (has input Npm1) PMID:16648475; IPI with Mdm2 PMID:17936560; IPI with Mdm2 PMID:20832751; IPI with Mdm2 PMID:22789538
- Rpl7a: enables, IPI with Cry1 PMID:19129230; IPI with Mtor PMID:21045808
- Rpl8: enables, IPI with Cry1 PMID:19129230
- Rpn1: enables, IPI with Tmem35a PMID:32783947
- Rpn2: enables, IPI with Tmem35a PMID:32783947
- Rps15: enables, IPI with Npm1 (has input Npm1) PMID:15596447
- Rps18: enables, IPI with Casp3 PMID:19759058; IPI with Casp7 PMID:19759058
- Rps19bp1 (ribosomal protein S19 binding protein 1): enables, IPI with UniProtKB:P17074 PMID:16289379
- Rps23: enables, IPI with Ypel4 (has input Ypel4) PMID:34354145
- Rps27: enables, IPI with Npm1 (has input Npm1) PMID:15596447
- Rps3: enables, IPI with Cry1 PMID:19129230
- Rps3a1 (ribosomal protein S3A1): enables, IPI with Ddit3 PMID:10713066
- Rps6: enables, IPI with Rictor PMID:21045808; IPI with Mapkap1 PMID:21045808
- Rps6ka2: enables, IPI with Fbxo5 (has input Fbxo5) PMID:15526037
- Rps6ka3: enables, IPI with Atf4 PMID:15109498; IPI with UniProtKB:P28223-1 PMID:16537434; IPI with UniProtKB:P30309 PMID:21041626
- Rps6ka4: enables, IPI with Mapk1 PMID:15102471
- Rps6ka5: enables, IPI with Rara PMID:19078967
- Rps6kb1: enables, IPI with Mdm2 PMID:20657550
- Rpsa: enables, IPI with Ypel4 (has input Ypel4) PMID:34354145
- Rptor: enables, IPI with Yy1 PMID:18046414; IPI with Mtor PMID:18664580; IPI with Mtor PMID:20801936; IPI with Mtor PMID:21045808; 1 more
- Rrad: enables, IPI with UniProtKB:Q08289 PMID:17525370; IPI with Cacnb2 PMID:36424916
- Rraga: enables, IPI with Pip4p1 PMID:29644770
- Rragc (Ras-related GTP binding C): enables, IPI with Pip4p1 PMID:29644770
- Rras2: enables, IPI with Ralgds (has input Ralgds) PMID:11788587
- Rrbp1: enables, IPI with Rabl2 (occurs in testis; has input Rabl2) PMID:23055941
- Rrm1: enables, IPI with Rrm2 (has input Rrm2) PMID:16829694; IPI with Rrm2 (has input Rrm2) PMID:16861739
- Rrm2: enables, IPI with Cdh1 (has input Cdh1) PMID:12655059; IPI with Rrm1 (has input Rrm1) PMID:16829694; IPI with Rrm1 (has input Rrm1) PMID:16861739; IPI with Rrm1 PMID:8130196
- Rrp1b: enables, IPI with Parp1 (has input Parp1) PMID:19710015; IPI with H1f10 (has input H1f10) PMID:19710015; IPI with Nucleolin (has input Nucleolin) PMID:19710015; IPI with Npm1 (has input Npm1) PMID:19710015; 2 more
- Rrs1: enables, IPI with Mtdh PMID:19433866; IPI with UniProtKB:Q86UE4 PMID:19433866
- Rsad2: enables, IPI with Traf6 PMID:21435586; IPI with Irak1 PMID:21435586; IPI with UniProtKB:P55084 PMID:21527675
- Rsbn1: enables, IPI with Prkaca (has input Prkaca) PMID:14724137
- Rsl1d1: enables, IPI with Gnl3 (has input Gnl3) PMID:17158916
- Rsph1 (radial spoke head 1 homolog (Chlamydomonas)): enables, IPI with Rsph6a PMID:30185526; IPI with Cfap65 PMID:34231842; IPI with Rsph4a PMID:34871179; IPI with Rsph6a PMID:34871179; 2 more
- Rsph10b: enables, IPI with Rsph6a PMID:30185526
- Rsph3a: enables, IPI with Lrrc23 PMID:34585727; IPI with PR:Q8CEL2 (has input Cfap61) PMID:34792097
- Rsph3b: enables, IPI with Lrrc23 PMID:34585727; IPI with Rsph4a PMID:34871179; IPI with Rsph6a PMID:34871179
- Rsph4a: enables, IPI with Rsph6a PMID:30185526; IPI with Rsph1 PMID:34871179; IPI with Rsph9 PMID:34871179; IPI with Rsph3b PMID:34871179
- Rsph6a: enables, IPI with UniProtKB:E9PYQ0, Rsph4a, Rsph1, Rsph9 PMID:30185526; IPI with Rsph1 PMID:34871179; IPI with Rsph9 PMID:34871179; IPI with Rsph3b PMID:34871179
- Rsph9: enables, IPI with Rsph6a PMID:30185526; IPI with PR:Q8CEL2 (has input Cfap61) PMID:34792097; IPI with Rsph4a PMID:34871179; IPI with Rsph6a PMID:34871179; 1 more
- Rspo1: enables, IPI with Lgr4 PMID:21693646; IPI with UniProtKB:O75473 PMID:21693646
- Rsrc1: enables, IPI with Srsf5 (has input Srsf5) PMID:15798186; IPI with Srsf1 (has input Srsf1) PMID:15798186; IPI with Rbm39 (has input Rbm39) PMID:15798186; IPI with Luc7l (has input Luc7l) PMID:15798186; 2 more
- Rtel1 (regulator of telomere elongation helicase 1): enables, IPI with UniProtKB:P12004 PMID:24115439; IPI with Pcna PMID:24115439; IPI with Mcm2 PMID:24115439; IPI with Mcm10 PMID:24115439; 4 more
- Rtf1: contributes to, IPI with Phf5a PMID:27749823
- Rtkn: enables, IPI with Rhoa PMID:18448676; IPI with UniProtKB:P61586 PMID:20300064; IPI with UniProtKB:P61586 PMID:20348415; IPI with Rhoa PMID:20348415; 3 more
- Rtn3: enables, IPI with UniProtKB:Q6PST4 PMID:19665976; IPI with UniProtKB:Q8NHH9 PMID:19665976; IPI with UniProtKB:Q8WXF7 PMID:19665976; IPI with UniProtKB:Q8WXF7 (occurs in endoplasmic reticulum) PMID:19665976; 1 more
- Rtn4: enables, IPI with Rtn4r (has input Rtn4r) PMID:11201742; IPI with Rnf41 (has input Rnf41) PMID:18986647; IPI with Hspa4l PMID:23909438; IPI with S1pr2 PMID:24453941; 4 more
- Rtn4r: enables, IPI with Rtn4 (has input Rtn4) PMID:11201742; IPI with Mag (has input Mag) PMID:12839991; IPI with Crtac1 (has input Crtac1) PMID:21817055
- Rtp4: enables, IPI with Oprd1 PMID:18836069
- Rubcn: enables, IPI with UniProtKB:P00533 PMID:25594178
- Rufy1: enables, IPI with Rab4a (has input Rab4a) PMID:11172003
- Rufy3: enables, IPI with Map1lc3a (has input Map1lc3a) PMID:11591653; IPI with Rap2b (has input Rap2b) PMID:16928684; IPI with Fscn1 (has input Fscn1) PMID:24720729; IPI with Dbn1 PMID:24720729
- Rufy4: enables, IPI with Lamp2, Rab7 PMID:38744829
- Runx1: enables, IPI with Foxp3 PMID:17377532; IPI with Foxp3 (occurs in nucleus) PMID:17377532; IPI with Twist2 (has input Twist2) PMID:19090621; IPI with Tbx21 PMID:21151104; 2 more
- Runx1t1: enables, IPI with Cebpb (has input Cebpb) PMID:15509789; IPI with Hdac3 (has input Hdac3) PMID:16227606; IPI with Sin3a (has input Sin3a) PMID:16227606; IPI with PR:Q60974 (has input PR:Q60974) PMID:16227606
- Runx2: enables, IPI with Men1 (has input Men1) PMID:15150273; IPI with Hdac4 PMID:15537544; IPI with Smad3 (has input Smad3) PMID:15990875; IPI with PR:Q9Z2V6 (has input PR:Q9Z2V6) PMID:15990875; 9 more
- Runx3: enables, IPI with Gata3 (has input Gata3) PMID:20399120; IPI with Tbx21 PMID:21151104
- Ruvbl1: enables, IPI with UniProtKB:P22087 PMID:17636026; IPI with UniProtKB:P55769 PMID:17636026; IPI with UniProtKB:Q9NWK9 PMID:17636026; IPI with UniProtKB:Q9NWS0 PMID:17636026; 7 more
- Ruvbl2: enables, IPI with UniProtKB:P22087 PMID:17636026; IPI with UniProtKB:P55769 PMID:17636026; IPI with Ruvbl1 PMID:17636026; IPI with UniProtKB:Q9NWK9 PMID:17636026; 4 more
- Rxra: enables, IPI with Ppard (has input Ppard) PMID:10385625; IPI with UniProtKB:P23246-1 PMID:11259580; IPI with UniProtKB:Q804H7 PMID:12535669; IPI with Ppara (has input Ppara) PMID:16271724; 14 more
- Rxrb: enables, IPI with Nrip1 PMID:10531331
- Rybp: enables, IPI with Ring1 (has input Ring1) PMID:10369680; IPI with Cbx2 (has input Cbx2) PMID:10369680; IPI with Rnf2 (has input Rnf2) PMID:10369680; IPI with Ring1 PMID:10369680; 10 more
- Ryk: enables, IPI with UniProtKB:P29323 PMID:10932185; IPI with UniProtKB:P54753 PMID:10932185; IPI with UniProtKB:Q15375 PMID:10932185; IPI with Dvl1 (has input Dvl1) PMID:15454084; 2 more
- Ryr1: enables, IPI with UniProtKB:O55108 PMID:15102471; IPI with Caml PMID:15102471; IPI with Fkbp1a PMID:18268335; IPI with Fkbp1a PMID:22939628
- Ryr2 (ryanodine receptor 2, cardiac): enables, IPI with Cacna1c (has input Cacna1c) PMID:16352659; IPI with Fkbp1b PMID:16481613; IPI with Camk2d PMID:20479242; IPI with Fkbp1b (occurs in ON-bipolar cell; occurs in heart; has input Fkbp1b) PMID:21788490; 4 more
- S100a1: enables, IPI with S100a4 PMID:10869553; IPI with Atpaf1 (has input calcium ion) PMID:17438143
- S100a10: enables, IPI with Anxa2 PMID:23415230
- S100a4: enables, IPI with S100a1 PMID:10869553
- S100a6: enables, IPI with Cacybp PMID:12042313; IPI with Cacybp (has input Cacybp) PMID:9572262
- S100a7a: enables, IPI with Ager (has input Ager) PMID:21148126
- S1pr2: enables, IPI with Rtn4 PMID:24453941; IPI with UniProtKB:Q9JK11-1 PMID:24453941
- Saa1: enables, IPI with Lama1 (has input Lama1) PMID:8995276
- Saa2 (serum amyloid A 2): enables, IPI with Lama1 (has input Lama1) PMID:8995276
- Sac3d1: enables, IPI with Stat5b (has input Stat5b) PMID:18838617
- Sack1a: enables, IPI with Csnk1a1 PMID:35931121
- Sacm1l: enables, IPI with UniProtKB:A0A0F6B423 PMID:34237247; IPI with UniProtKB:A0A0F6B5H5 PMID:34237247
- Safb: enables, IPI with Hesx1 (has input Hesx1) PMID:17931718; IPI with Rbmxl1 PMID:19403048
- Sall1: enables, IPI with Hdac1 (has input Hdac1) PMID:11836251; IPI with Hdac2 (has input Hdac2) PMID:11836251; IPI with Rbbp7 (has input Rbbp7) PMID:11836251; IPI with Mta1 (has input Mta1) PMID:11836251; 1 more
- Sall4: enables, IPI with Tbx4 (has input Tbx4) PMID:16380715; IPI with Tbx5 (has input Tbx5) PMID:16380715; IPI with Nsd2 PMID:19483677; IPI with Hdac1 (has input Hdac1) PMID:19796622; 6 more
- Samd11: enables, IPI with Samd7 PMID:33603070; IPI with Phc2 PMID:33603070
- Samd4b: enables, IPI with Eif4enif1 (has input Eif4enif1) PMID:26609159
- Samd7: enables, IPI with Rnf2 PMID:28900001; IPI with Phc2 PMID:28900001; IPI with Nr2e3 PMID:28900001; IPI with Samd11 PMID:33603070
- Samd9l: enables, IPI with UniProtKB:Q15075 PMID:24029230
- Samm50: enables, IPI with Chchd3 PMID:21081504
- Sanbr: enables, IPI with Hdac1 PMID:33831416; IPI with Ncor2 PMID:33831416
- Sap130: enables, IPI with Clec4e PMID:18776906
- Sap18: enables, IPI with Sufu (occurs in nucleus) PMID:14611647
- Sap25: enables, IPI with Sin3a (part of negative regulation of DNA-templated transcription; occurs in nucleus; has input Sin3a) PMID:16449650; IPI with Sin3a (occurs in cytoplasm) PMID:16449650
- Sap30: enables, IPI with UniProtKB:Q05195 PMID:11101889; IPI with UniProtKB:O75376 PMID:9702189; IPI with Sin3a PMID:9702189; IPI with UniProtKB:Q60974 PMID:9702189; 2 more
- Sar1b: enables, IPI with Preb PMID:11422940
- Sarm1: enables, IPI with Mapk10 (has input Mapk10) PMID:17724133; IPI with Mapk10 PMID:17724133; IPI with Sdc2 PMID:21555464; IPI with UniProtKB:O43187 PMID:21903422; 4 more
- Satb2: enables, IPI with Atf4 (has input Atf4) PMID:16751105; IPI with Runx2 (has input Runx2) PMID:16751105; IPI with Hdac1 PMID:22334647; IPI with UniProtKB:P12755 PMID:22334647; 5 more
- Sav1: enables, IPI with Pparg (has input Pparg) PMID:22292086
- Sbf2: enables, IPI with Mtmr2 (has input Mtmr2) PMID:16399794
- Sbno2: enables, IPI with Tal1 (has input Tal1) PMID:23980096
- Scai: enables, IPI with Diaph1 PMID:19350017; IPI with Mrtfa PMID:19350017; IPI with Srf PMID:19350017
- Scamp1: enables, IPI with Syp (has input Syp) PMID:18706977
- Scap: enables, IPI with Insig1 (has input Insig1) PMID:12242332; IPI with Insig2 (has input Insig2) PMID:12242332
- Scara5: enables, IPI with UniProtKB:P29391 PMID:19154717
- Scarb1: enables, IPI with Scp2 (occurs in hepatocyte) PMID:20395534
- Scarb2: enables, IPI with Gba1 PMID:27789271
- Scarf1: enables, IPI with Avil (has input Avil) PMID:15247299; IPI with Avil PMID:15247299
- Scg3: enables, IPI with Pomc (has input Pomc) PMID:16219686; IPI with Chga (has input Chga) PMID:16219686; IPI with Cpe (has input Cpe) PMID:16219686
- Scgb3a2: enables, IPI with Scgb3a2 (has input Scgb3a2) PMID:11682631
- Schip1: enables, IPI with UniProtKB:P35240 PMID:10669747
- Scimp: enables, IPI with Grb2 PMID:21930792; IPI with Blnk PMID:21930792; IPI with Lyn PMID:28098138; IPI with Grb2 PMID:28098138; 4 more
- Scmh1: enables, IPI with Phc1 PMID:10653359; IPI with Gmnn PMID:14973489
- Scml2: enables, IPI with H2ax (has input H2ax) PMID:25634095; IPI with Usp7 (has input Usp7) PMID:25634095
- Scn11a: enables, IPI with Fgf12 (has input Fgf12) PMID:11376006
- Scn1b: enables, IPI with Cdh2 (occurs in cardiac muscle cell; occurs in ventricle cardiac muscle; has input Cdh2) PMID:15272007; IPI with Ank2 (occurs in cardiac muscle cell; occurs in ventricle cardiac muscle; has input Ank2) PMID:15272007; IPI with Tmem65 PMID:36257954
- Scn5a: enables, IPI with Cdh2 (has input Cdh2) PMID:15272007; IPI with Ank2 (has input Ank2) PMID:15272007; IPI with Rangrf PMID:18184654; IPI with Actn2 PMID:19943616; 4 more
- Scn7a (sodium channel, voltage-gated, type VII, alpha): enables, IPI with UniProtKB:Q62696 PMID:23022437
- Scn8a: enables, IPI with Map1b PMID:22474336
- Scn9a: enables, IPI with Tmem233 PMID:37117223
- Scnn1b: enables, IPI with Nedd4 (has input Nedd4) PMID:17544362; IPI with PR:Q8CFI0 (has input PR:Q8CFI0) PMID:17544362
- Sco1: enables, IPI with Prkaa1 PMID:36261001; IPI with Stk11 PMID:36261001
- Scp2: enables, IPI with PR:Q9D828 (has input PR:Q9D828) PMID:11591653; IPI with Scarb1 (occurs in hepatocyte) PMID:20395534
- Scrib: enables, IPI with Ctnnb1 PMID:16611247; IPI with UniProtKB:Q61315 PMID:16611247; IPI with Vangl2 PMID:16687519; IPI with Crtam PMID:18329370; 5 more
- Scrt1 (scratch family zinc finger 1): enables, IPI with Wtip PMID:18331720; IPI with Ajuba PMID:18331720; IPI with Limd1 PMID:18331720
- Scube2: enables, IPI with Ptch1 (has input Ptch1) PMID:25639508
- Scx: enables, IPI with Tcf3 (has input Tcf3) PMID:17430895; IPI with UniProtKB:Q9QZQ0 PMID:7743923
- Scyl1: enables, IPI with Gorab PMID:12783284; IPI with UniProtKB:O35142 PMID:18556652; IPI with UniProtKB:P23514 PMID:18556652; IPI with UniProtKB:P53618 PMID:18556652
- Scyl2: enables, IPI with UniProtKB:O14640 PMID:19643732
- Scyl3: enables, IPI with UniProtKB:O75718 PMID:29437892; IPI with UniProtKB:P35606 PMID:29437892; IPI with UniProtKB:P53618 PMID:29437892; IPI with UniProtKB:P53621 PMID:29437892; 2 more
- Sdc1: enables, IPI with UniProtKB:Q15113 PMID:25286301; IPI with UniProtKB:P24821 PMID:8769660
- Sdc2: enables, IPI with Trappc4 PMID:11018053; IPI with Sarm1 PMID:21555464; IPI with UniProtKB:Q15113 PMID:25286301
- Sdc3: enables, IPI with UniProtKB:P21741 PMID:12084985
- Sdc4 (syndecan 4): enables, IPI with Dnm2 PMID:15694365; IPI with UniProtKB:Q15113 PMID:25286301
- Sdcbp: enables, IPI with Ulk1 (has input Ulk1) PMID:15014045; IPI with Pdcd6ip PMID:22660413; IPI with Smo PMID:25644602; IPI with UniProtKB:P54759 PMID:9883737; 1 more
- Sdccag8: enables, IPI with Pcm1 (has input Pcm1) PMID:25088364
- Sec16a: enables, IPI with Sec23a PMID:17428803; IPI with Lrrk2 PMID:25201882; IPI with Rab10 PMID:27354378
- Sec22b: enables, IPI with Stx1a PMID:24705552
- Sec23a: enables, IPI with UniProtKB:Q9QVY3 PMID:15899885; IPI with Sec16a PMID:17428803; IPI with UniProtKB:O15027 PMID:17428803; IPI with UniProtKB:Q8NEL9 PMID:17428803; 2 more
- Sec23b: enables, IPI with UniProtKB:F6VJC5 PMID:19966784
- Sec24b: enables, IPI with Sec23a (has input Sec23a) PMID:19966784; IPI with Sec23b (has input Sec23b) PMID:19966784
- Sec61b: enables, IPI with UniProtKB:P07307 PMID:11408579
- Secisbp2: enables, IPI with Eefsec (has input Eefsec) PMID:22992746
- Sel1l: enables, IPI with Syvn1 PMID:25066055
- Selenof: enables, IPI with Uggt1 PMID:11278576
- Selenop: enables, IPI with Lrp2 PMID:18174160
- Selenos: enables, IPI with Syne4 PMID:19164528; IPI with Ccdc47 PMID:25009997
- Sell: enables, IPI with Prol1 (has input Prol1) PMID:11389866
- Selp: enables, IPI with UniProtKB:Q15036 PMID:23382219; IPI with Cd24a (has input Cd24a) PMID:7524641; IPI with Cd24a (has input Cd24a) PMID:8562500; IPI with Cd24a (has input Cd24a) PMID:9048906
- Selplg: enables, IPI with Siglec1 (has input Siglec1) PMID:11238599
- Sem1: enables, IPI with Brca2 (has input Brca2) PMID:12228710
- Sema3a: enables, IPI with Nrp1 PMID:23104057; IPI with Nrp1 PMID:34039996
- Sema3e: enables, IPI with UniProtKB:Q9Y4D7 PMID:24139859
- Sema4b: enables, IPI with Dlg4 (has input Dlg4) PMID:15978582; IPI with Gipc1 (has input Gipc1) PMID:15978582
- Sema4c: enables, IPI with Gipc1 PMID:10318831; IPI with Gipc2 PMID:10318831; IPI with UniProtKB:P31016 PMID:11134026; IPI with Dlg4 (has input Dlg4) PMID:15978582
- Sema4d (sema domain, immunoglobulin domain (Ig), transmembrane domain (TM) and short cytoplasmic domain, (semaphorin) 4D): enables, IPI with Lrig2 (has input Lrig2) PMID:2917992
- Sema4f: enables, IPI with Dlg4 (has input Dlg4) PMID:11483650
- Sema4g: enables, IPI with Dlg4 (has input Dlg4) PMID:15978582
- Sema6a: enables, IPI with Evl PMID:10993894; IPI with Plxna4 PMID:20606624; IPI with Plxna2 PMID:20877282; IPI with Plxna2 PMID:20881961
- Sema6d: enables, IPI with Plxna1 (has input Plxna1) PMID:14977921
- Semg1: enables, IPI with Eppin (occurs in sperm; occurs in sperm flagellum; occurs in sperm head) PMID:32044375
- Senp1: enables, IPI with Irf8 (has input Irf8) PMID:22942423
- Senp3: enables, IPI with UniProtKB:P61956 PMID:11029585
- Senp7: enables, IPI with Cbx5 PMID:22388734
- Sepsecs: enables, IPI with Trnau1ap PMID:16230358
- Septin10: enables, IPI with UniProtKB:G3UZ78 PMID:35700329
- Septin11: enables, IPI with Septin5 PMID:18809578; IPI with Septin7 (occurs in cerebral cortex neuron; has input Septin7) PMID:24113571
- Septin12: enables, IPI with UniProtKB:Q14141, UniProtKB:Q15019, UniProtKB:Q16181 PMID:28346465; IPI with Tubg1 PMID:38870534; IPI with Sun5 PMID:38870534
- Septin14: enables, IPI with Septin4 PMID:20181826
- Septin2: enables, IPI with Septin7 (has input Septin7) PMID:11739749; IPI with Septin5 (has input Septin5) PMID:11739749; IPI with Slc1a3 (has input Slc1a3) PMID:14723703; IPI with Septin5 PMID:18809578; 2 more
- Septin3 (septin 3): enables, IPI with Septin5 PMID:18809578
- Septin4: enables, IPI with Stx1a PMID:17296554; IPI with Snca PMID:17296554; IPI with Slc6a3 PMID:17296554; IPI with Septin5 PMID:18809578; 3 more
- Septin5 (septin 5): enables, IPI with UniProtKB:O60260 PMID:11078524; IPI with Septin7 (has input Septin7) PMID:11739749; IPI with Septin2 (has input Septin2) PMID:11739749; IPI with Stx1a PMID:17296554; 2 more
- Septin6: enables, IPI with Septin5 PMID:18809578; IPI with Septin7 (occurs in cerebral cortex neuron; has input Septin7) PMID:24113571
- Septin7: enables, IPI with Septin2 (has input Septin2) PMID:11739749; IPI with Septin5 (has input Septin5) PMID:11739749; IPI with Septin5 PMID:18809578; IPI with Mapk6 (has input Mapk6) PMID:22508986; 8 more
- Septin8: enables, IPI with Septin5 PMID:18809578
- Septin9: enables, IPI with Septin5 PMID:18809578
- Serpina12: enables, IPI with Hspa5 (has input Hspa5) PMID:22837305
- Serpina1a: enables, IPI with UniProtKB:P08246 PMID:11961105
- Serpina1b: enables, IPI with UniProtKB:P08246 PMID:11961105
- Serpina3k: enables, IPI with Rabl2 (occurs in testis; has input Rabl2) PMID:23055941
- Serpina5: enables, IPI with Tmprss11e PMID:15328353
- Serpinb1a: enables, IPI with Casp1 PMID:30692621; IPI with Casp4 PMID:30692621
- Serpinb1b: enables, IPI with UniProtKB:P08311 PMID:12189154; IPI with Casp1 PMID:30692621; IPI with Casp4 PMID:30692621
- Serpinb1c: enables, IPI with Casp1 PMID:30692621; IPI with Casp4 PMID:30692621
- Serpinb3c: enables, IPI with Bmerb1 (has input Bmerb1) PMID:11591653
- Serpinb6a: enables, IPI with F2 (has input F2) PMID:7608171
- Serpinb9: enables, IPI with Gzmb (has input Gzmb) PMID:15454490; IPI with Gzmb (has input Gzmb) PMID:16618603
- Serpinb9b: enables, IPI with Gzmm (has input Gzmm) PMID:15454490
- Serpine1 (serine (or cysteine) peptidase inhibitor, clade E, member 1): enables, IPI with Tmprss11e (has input Tmprss11e) PMID:15328353; IPI with Tmprss11e PMID:15328353; IPI with Gars1 (has input Gars1) PMID:8939962
- Serpinh1: enables, IPI with C1ql3 (has input C1ql3) PMID:10862616
- Sertad1: enables, IPI with Ep300 (has input Ep300) PMID:11331592; IPI with Nfx1 (has input Nfx1) PMID:11331592; IPI with Ccna2 (has input Ccna2) PMID:11331592; IPI with Tfdp1 (has input Tfdp1) PMID:11331592; 4 more
- Sertad2: enables, IPI with Ep300 (has input Ep300) PMID:11331592; IPI with Nfx1 (has input Nfx1) PMID:11331592; IPI with Ccna2 (has input Ccna2) PMID:11331592; IPI with Tfdp1 (has input Tfdp1) PMID:11331592; 3 more
- Sertad3: enables, IPI with PR:P45481 (has input PR:P45481) PMID:16098148
- Sertm2: enables, IPI with Kcnk3 PMID:40108405
- Sesn1: enables, IPI with UniProtKB:Q5VZM2, UniProtKB:Q7L523, UniProtKB:Q9HB90, UniProtKB:Q9NQL2 PMID:25259925
- Sesn2: enables, IPI with UniProtKB:Q61037 PMID:18692468; IPI with Tsc1 PMID:18692468; IPI with UniProtKB:Q5VZM2, UniProtKB:Q7L523, UniProtKB:Q9HB90, UniProtKB:Q9NQL2 PMID:25259925
- Sesn3: enables, IPI with UniProtKB:Q5VZM2, UniProtKB:Q7L523, UniProtKB:Q9HB90, UniProtKB:Q9NQL2 PMID:25259925; IPI with Rictor PMID:25377878
- Setd1a: enables, IPI with Nap1l1 PMID:29490266
- Setd5: enables, IPI with Leo1 PMID:27864380; IPI with UniProtKB:Q60974 PMID:27864380; IPI with Ctr9 PMID:27864380; IPI with Cdc73 PMID:27864380
- Setd6: enables, IPI with UniProtKB:Q9UHL9 PMID:26275350
- Setd7: enables, IPI with Suv39h1 (has input Suv39h1) PMID:23509280
- Setdb1: enables, IPI with Erg PMID:11791185; IPI with Resf1 PMID:29728365; IPI with Ythdc1 PMID:33658714
- Setx: enables, IPI with Per2 (has input Per2) PMID:22767893; IPI with Xrn2 (has input Xrn2) PMID:22767893
- Sf3a1: enables, IPI with P2rx6 PMID:25874565
- Sf3a2 (splicing factor 3a, subunit 2): enables, IPI with Rag1 (has input Rag1) PMID:19324890
- Sf3b1: enables, IPI with Pcgf2 (has input Pcgf2) PMID:15741318; IPI with Rnf2 (has input Rnf2) PMID:15741318; IPI with Rbm14 (has input Rbm14) PMID:31794640
- Sf3b2: enables, IPI with Smad2 (has input Smad2) PMID:14651998
- Sf3b3: enables, IPI with Rbm14 (has input Rbm14) PMID:31794640
- Sfmbt1: enables, IPI with L3mbtl3 PMID:30442713
- Sfn: enables, IPI with Krt17 PMID:16710422; IPI with Krt17 (occurs in cytoplasm) PMID:16710422; IDA (part of protein export from nucleus; part of cAMP/PKA signal transduction; has input Mlxipl) PMID:18606808; IPI with Yap1 PMID:25668240; 4 more
- Sfpq: enables, IPI with Rara (has input Rara) PMID:18495661; IPI with Pitx3 PMID:19144721; IPI with Nr4a2 PMID:19144721; IPI with Rad51d (has input Rad51d) PMID:20813759; 8 more
- Sfrp1: enables, IPI with Myoc PMID:19188438
- Sfrp2: enables, IPI with Bmp1 (has input Bmp1) PMID:19079247; IPI with UniProtKB:P13497-2 PMID:21078975; IPI with UniProtKB:P09615 PMID:9096311; IPI with Wnt4 (has input Wnt4) PMID:9853965
- Sfswap: enables, IPI with UniProtKB:Q15637 PMID:26420826
- Sgcb: enables, IPI with Dmd (has input Dmd) PMID:16524571; IPI with Sgcd (has input Sgcd) PMID:16524571; IPI with Sgcg (has input Sgcg) PMID:16524571
- Sgcd: enables, IPI with Sgcg (has input Sgcg) PMID:12189167; IPI with Sgcz (has input Sgcz) PMID:12189167; IPI with Sgcb (has input Sgcb) PMID:16524571
- Sgce: enables, IPI with Tor1a PMID:17200151
- Sgcg: enables, IPI with Sgcd (has input Sgcd) PMID:12189167; IPI with Sgcz (has input Sgcz) PMID:12189167; IPI with Sgcb (has input Sgcb) PMID:16524571
- Sgcz: enables, IPI with Sgcd (has input Sgcd) PMID:12189167; IPI with Sgcg (has input Sgcg) PMID:12189167
- Sgip1: enables, IPI with UniProtKB:A7BFV9 PMID:17626015; IPI with Egf PMID:17626015; IPI with Ap2a1 PMID:17626015; IPI with Eps15 PMID:17626015; 4 more
- Sgk1: enables, IPI with Trpv5 PMID:15665527; IPI with Raf1 PMID:19380724; IPI with Tsc22d3 PMID:19380724
- Sgo2a (shugoshin 2A): enables, IPI with Mad2l1 PMID:21666598
- Sgsh: enables, IPI with Sumf2 (has input Sumf2) PMID:15962010; IPI with Sumf1 (has input Sumf1) PMID:15962010
